teeth
Homo sapiens, Harmonizome dataset GeneRIF Biological Term Annotations

Set type: biological term
Association: gene-biological term associations from literature-supported statements describing functions of genes
Measurement: association by literature curation

Genes (52):
ABCG2, BBS4, BCL2, BDNF, BMP4, CASP3, CCN2, CDH2, DSP, EDAR, FCGR2A, FCGR3A, FCGR3B, FGFR2, FHL2, GHRL, GJA1, HSPA5, IL11, IL1A, IL1B, IL1RN, KDR, KRT17, LYZL2,
MIP, MMP13, MMP8, MMP9, MSX1, NOTCH2, NOTCH3, PAX6, PAX9, PCNT, PDLIM7, PLAU, RGS5, RUNX2, TAC1, TBX3, TGFB1, TGFB2, TGFB3, TNF, TNFRSF11A, TNFSF11, TP63, TRPA1, TRPM8,
TRPV1, WDR72
